Organism: Homo sapiens
Source: Enrichr library Jensen DISEASES
Set type: genes associated with a disease
Resource: http://diseases.jensenlab.org/

Genes (14):
HYAL2, KL, FBLIM1, IAPP, FERMT1, HAS3, RPL13, SAT1, EBP, LMNA, FGF23, MYSM1, KRT74, HAS2

Gene list: Skin atrophy
